Olfaction
Homo sapiens, Human Protein Atlas

Genes (365):
ADCY3, BBS1, CFAP69, CNGA2, CNGA4, CNGB1, GFY, OBP2A, OBP2B, OMP, OR10A2, OR10A3, OR10A4, OR10A5, OR10A6, OR10A7, OR10AD1, OR10AG1, OR10C1, OR10D3, OR10G2, OR10G3, OR10G4, OR10G6, OR10G7,
OR10G8, OR10G9, OR10H1, OR10H2, OR10H3, OR10H4, OR10H5, OR10J1, OR10J5, OR10K1, OR10K2, OR10P1, OR10Q1, OR10T2, OR10V1, OR10W1, OR10X1, OR10Z1, OR11A1, OR11H12, OR11H2, OR11H6, OR11L1, OR12D2, OR12D3,
OR13A1, OR13C2, OR13C4, OR13C5, OR13C8, OR13C9, OR13F1, OR13G1, OR13H1, OR13J1, OR14A16, OR14A2, OR14C36, OR14I1, OR14J1, OR14K1, OR1A1, OR1A2, OR1B1, OR1C1, OR1D2, OR1D5, OR1E1, OR1E2, OR1F1,
OR1G1, OR1I1, OR1J1, OR1J2, OR1J4, OR1K1, OR1L1, OR1L3, OR1L4, OR1L6, OR1L8, OR1M1, OR1N1, OR1N2, OR1Q1, OR2A1, OR2A12, OR2A14, OR2A2, OR2A25, OR2A4, OR2A42, OR2A5, OR2A7, OR2AE1,
OR2AG1, OR2AG2, OR2AJ1, OR2AP1, OR2AT4, OR2B11, OR2B2, OR2B3, OR2B6, OR2C1, OR2C3, OR2D2, OR2D3, OR2F1, OR2F2, OR2G2, OR2G3, OR2G6, OR2H1, OR2H2, OR2J1, OR2J2, OR2J3, OR2K2, OR2L13,
OR2L2, OR2L3, OR2L5, OR2L8, OR2M2, OR2M3, OR2M4, OR2M5, OR2M7, OR2S2, OR2T10, OR2T11, OR2T12, OR2T2, OR2T27, OR2T29, OR2T3, OR2T33, OR2T34, OR2T35, OR2T5, OR2T6, OR2T8, OR2V1, OR2V2,
OR2W1, OR2W3, OR2Y1, OR2Z1, OR3A1, OR4A16, OR4A47, OR4A5, OR4B1, OR4C11, OR4C12, OR4C13, OR4C15, OR4C16, OR4C3, OR4C46, OR4C5, OR4C6, OR4D1, OR4D10, OR4D11, OR4D2, OR4D5, OR4D6, OR4D9,
OR4E1, OR4F15, OR4F16, OR4F17, OR4F21, OR4F29, OR4F3, OR4F6, OR4K1, OR4K13, OR4K14, OR4K15, OR4K17, OR4K2, OR4K5, OR4L1, OR4M1, OR4M2, OR4N2, OR4N4, OR4N4C, OR4N5, OR4P4, OR4S1, OR4S2,
OR4X1, OR4X2, OR51A2, OR51A4, OR51A7, OR51B2, OR51B4, OR51B5, OR51B6, OR51D1, OR51E1, OR51E2, OR51F1, OR51F2, OR51G1, OR51G2, OR51I1, OR51I2, OR51L1, OR51M1, OR51Q1, OR51S1, OR51T1, OR52A1, OR52A5,
OR52B2, OR52B4, OR52B6, OR52D1, OR52E2, OR52E4, OR52E5, OR52E6, OR52E8, OR52H1, OR52I1, OR52J3, OR52K1, OR52K2, OR52L1, OR52M1, OR52N1, OR52N2, OR52N4, OR52N5, OR52R1, OR52W1, OR56A3, OR56A4, OR56A5,
OR56B1, OR56B4, OR5A1, OR5A2, OR5AC2, OR5AK2, OR5AN1, OR5AP2, OR5AR1, OR5AS1, OR5AU1, OR5B12, OR5B17, OR5B2, OR5B21, OR5B3, OR5C1, OR5D13, OR5D14, OR5D16, OR5D18, OR5F1, OR5H1, OR5H14, OR5H15,
OR5H2, OR5H6, OR5I1, OR5J2, OR5K1, OR5K2, OR5K3, OR5K4, OR5L1, OR5L2, OR5M1, OR5M10, OR5M11, OR5M3, OR5M8, OR5M9, OR5P2, OR5P3, OR5T1, OR5V1, OR5W2, OR6A2, OR6B1, OR6B2, OR6B3,
OR6C1, OR6C2, OR6C3, OR6C4, OR6C6, OR6C65, OR6C68, OR6C70, OR6C74, OR6C75, OR6C76, OR6F1, OR6J1, OR6K2, OR6K3, OR6M1, OR6N1, OR6N2, OR6P1, OR6Q1, OR6S1, OR6T1, OR6V1, OR6X1, OR6Y1,
OR7A10, OR7A17, OR7A5, OR7C1, OR7C2, OR7D2, OR7D4, OR7E24, OR7G1, OR7G2, OR7G3, OR8A1, OR8B12, OR8B2, OR8B3, OR8B4, OR8B8, OR8D1, OR8D2, OR8D4, OR8G1, OR8H1, OR8H2, OR8H3, OR8I2,
OR8J1, OR8J3, OR8K1, OR8K3, OR8K5, OR8U1, OR8U3, OR9A2, OR9A4, OR9G1, OR9I1, OR9Q1, OR9Q2, SLC24A4, UGT2A1
